# Metabolism: lipid: epoxide hydrolase

Organism: Caenorhabditis elegans
Source: WormCat

Genes (4):
C45B11.6 ceeh-2 ceeh-1 W01A11.1
